Organism: Homo sapiens
Source: Probes & Drugs

Targets (5):
- CDPK1: biochemical pActivity 8.3
- ABL1 (ABL proto-oncogene 1, non-receptor tyrosine kinase): biochemical pActivity 5.77
- HCK (HCK proto-oncogene, Src family tyrosine kinase): biochemical pActivity 6.66
- SRC (SRC proto-oncogene, non-receptor tyrosine kinase): biochemical pActivity 6.7
- PRKG1 (protein kinase cGMP-dependent 1): biochemical pActivity 8.3

Compound: CpCDPK1/TgCDPK1-IN-2
